# glycogen storage disease X

Organism: Rattus norvegicus
Source: Rat Genome Database disease ontology annotations
Evidence codes: ISO sequence orthology

A glycogen storage disease that has material basis in homozygous or compound heterozygous mutation in the PGAM2 gene, which encodes muscle phosphoglycerate mutase, on chromosome 7p13.

Genes annotated directly (1):
- Pgam2 (phosphoglycerate mutase 2): ISO from CTD; ISO from OMIM

Identifier: DOID:0061285
Synonyms: Deficiency Mutase Phosphoglycerate; Dimauro Disease; GLYCOGEN STORAGE DISEASE TYPE X; Gsd10; Gsd X; Human muscle phosphoglycerate mutase deficiency
Parent terms: is a autosomal recessive disease; is a muscular disease; is a glycogen storage disease; is a kidney disease
